Compound: UCCF-029
Species: Homo sapiens
Database: Probes & Drugs

Targets (6):
- CYP1B1 (cytochrome P450 family 1 subfamily B member 1): biochemical pActivity 8.03
- POLB (DNA polymerase beta): biochemical pActivity 4.1
- CYP1A1 (cytochrome P450 family 1 subfamily A member 1): biochemical pActivity 7.73
- DYRK1A (dual specificity tyrosine phosphorylation regulated kinase 1A): biochemical pActivity 6.3
- CYP1A2 (cytochrome P450 family 1 subfamily A member 2): biochemical pActivity 7.44
- CFTR (CF transmembrane conductance regulator): potentiator; cellular pActivity 5.46
